VTN (Homo sapiens): relations recorded in MSigDB transcription factor motif sets

VTN has its expression controlled by EGR1; EGR2; FOXA1 [PMID 12441652]; STAT5A; STAT5B.